# Subcapsular sinus floor, Lymph node

Organism: Mus musculus
Source: singleCellBase
Tissue: Lymph node

Markers, PMID 32426372 (1):
Madcam1

Papers: A Single-Cell Transcriptional Roadmap of the Mouse and Human Lymph Node Lymphatic Vasculature
